ATP1A3 (Homo sapiens): relations recorded in MSigDB transcription factor motif sets

ATP1A3 has its expression controlled by ESRRA; LEF1; MAZ; MEIS1; MYOD1; NR3C1; PAX4; RFX1; TLX2; ZEB1.